ATP-binding cassette (ABC) transporter complex
Aspergillus nidulans FGSC A4, Gene Ontology annotations

A complex for the transport of metabolites into and out of the cell, typically comprised of four domains; two membrane-associated domains and two ATP-binding domains at the intracellular face of the membrane, that form a central pore through the plasma membrane. Each of the four core domains may be encoded as a separate polypeptide or the domains can be fused in any one of a number of ways into multidomain polypeptides. In Bacteria and Archaebacteria, ABC transporters also include substrate binding proteins to bind substrate external to the cytoplasm and deliver it to the transporter.

Identifier: GO:0043190
Parent terms: is a ATPase dependent transmembrane transport complex; is a plasma membrane protein complex
Aspect: cellular component
Evidence codes: IEA electronic annotation

Genes annotated directly (1):
- pxa1 (putative peroxisomal ABC transporter (PXA1)): part of, IEA
